response to vitamin D
Homo sapiens, Harmonizome dataset GO Biological Process Annotations 2023

Any process that results in a change in state or activity of a cell or an organism (in terms of movement, secretion, enzyme production, gene expression, etc.) as a result of a vitamin D stimulus. (Gene Ontology, GO_0033280)

Link: http://amigo.geneontology.org/amigo/term/GO_0033280
Set type: biological process
Association: gene-biological process associations from curated gene annotations
Measurement: association by literature curation

Genes (9):
ALPL AQP3 BGLAP CDKN2D CYP24A1 CYP27B1 FES SFRP1 SPP1
